# Dopamine Receptors Signaling

Organism: Homo sapiens
Source: Enrichr library Elsevier Pathway Collection
Set type: genes taking part in a curated pathway
Resource: http://www.transgene.ru/disease-pathways/

Genes (36):
- AKT1 (AKT serine/threonine kinase 1)
- BRAF (B-Raf proto-oncogene, serine/threonine kinase)
- CDC42 (cell division cycle 42)
- CREB1 (cAMP responsive element binding protein 1)
- DRD1 (dopamine receptor D1)
- DRD2 (dopamine receptor D2)
- ELK1 (ETS transcription factor ELK1)
- ELK4 (ETS transcription factor ELK4)
- FOS (Fos proto-oncogene, AP-1 transcription factor subunit)
- GNAS (GNAS complex locus)
- ITPR1 (inositol 1,4,5-trisphosphate receptor type 1)
- JUN (Jun proto-oncogene, AP-1 transcription factor subunit)
- MAP2K1 (mitogen-activated protein kinase kinase 1)
- MAP2K2 (mitogen-activated protein kinase kinase 2)
- MAP2K3 (mitogen-activated protein kinase kinase 3)
- MAP2K4 (mitogen-activated protein kinase kinase 4)
- MAP2K6 (mitogen-activated protein kinase kinase 6)
- MAP3K1 (mitogen-activated protein kinase kinase kinase 1)
- MAPK1 (mitogen-activated protein kinase 1)
- MAPK10 (mitogen-activated protein kinase 10)
- MAPK14 (mitogen-activated protein kinase 14)
- MAPK3 (mitogen-activated protein kinase 3)
- MAPK8 (mitogen-activated protein kinase 8)
- MAPK9 (mitogen-activated protein kinase 9)
- MAPKAPK3 (MAPK activated protein kinase 3)
- NFKBIA (NFKB inhibitor alpha)
- PDPK1 (3-phosphoinositide dependent protein kinase 1)
- PLCG1 (phospholipase C gamma 1)
- RAC1 (Rac family small GTPase 1)
- RAF1 (Raf-1 proto-oncogene, serine/threonine kinase)
- RAP1A (RAP1A, member of RAS oncogene family)
- RASGRF1 (Ras protein specific guanine nucleotide releasing factor 1)
- RASGRP1 (RAS guanyl releasing protein 1)
- SRC (SRC proto-oncogene, non-receptor tyrosine kinase)
- SRF (serum response factor)
- VAV2 (vav guanine nucleotide exchange factor 2)
